acid-thiol ligase activity
Homo sapiens, Harmonizome dataset GO Molecular Function Annotations 2023

Catalysis of the joining of an acid and a thiol via a carbon-sulfur bond, with the concomitant hydrolysis of the diphosphate bond in ATP or a similar triphosphate. (Gene Ontology, GO_0016878)

Link: http://amigo.geneontology.org/amigo/term/GO:0016878
Set type: molecular function
Association: gene-molecular function associations from curated gene annotations
Measurement: association by literature curation

Genes (13):
- ACSF3 (acyl-CoA synthetase family member 3)
- AASDH (aminoadipate-semialdehyde dehydrogenase)
- SLC27A5 (solute carrier family 27 member 5)
- ACSM3 (acyl-CoA synthetase medium chain family member 3)
- ACSS1 (acyl-CoA synthetase short chain family member 1)
- SLC27A2 (solute carrier family 27 member 2)
- ACSM2A (acyl-CoA synthetase medium chain family member 2A)
- ACSM2B (acyl-CoA synthetase medium chain family member 2B)
- ACSL1 (acyl-CoA synthetase long chain family member 1)
- ACSS2 (acyl-CoA synthetase short chain family member 2)
- ACSM1 (acyl-CoA synthetase medium chain family member 1)
- AACS (acetoacetyl-CoA synthetase)
- ACSS3 (acyl-CoA synthetase short chain family member 3)
